Organism: Homo sapiens
Source: ChEA3 tissue library, colon
Content: genes co-expressed with the factor in samples of this tissue

Co-expressed genes (300):
GALP, OFD1P13Y, YR211F11.2, GAPDHP17, CICP1, KYNUP3, ELOCP30, TMPOP1, RNASEH1P2, CTD-2535P7.2, YBX1P9, BIRC8, PUDPP3, RP5-1068H6.1, RP11-332G1.1, SSMEM1, FAM197Y7, CDY2B, CDY2A, OFD1P11Y, IL3, KRT18P49, RAB9AP4, RP11-692E14.1, OR4B1,
CTD-2535P7.1, OR10Q1, LCE3D, OR9G2P, OR2J1, RP11-90P16.1, RAB9AP2, AC007322.1, XKRYP6, RP11-569D9.5, CDY17P, RP11-554D14.5, SRGNP1, RP11-2G1.2, TSPY11P, CDY1, PPIAP17, RP11-115A14.1, RP11-216N14.10, OR9R1P, ZCCHC13, RP11-115D7.3, OR4G3P, RP11-345P4.11, KCNJ18,
OFD1P5Y, RP11-1K3.1, RP11-66C24.1, RP11-294C11.7, CICP13, OR56A7P, PGAM4P1, RP11-30P21.2, OR1N1, MSGN1, RP11-81B23.1, RP11-758I14.2, RP11-242C24.3, PRAMEF27, CYP2A13, TRIM60P13, SALL4P5, RP11-606P2.1, ZNF619P1, IQCF2, RP11-502M1.1, CTD-2311A18.1, AGGF1P8, RP11-349A22.2, AADACL4,
OR5A1, GOLGA6L11P, RP11-108M12.2, RP11-459D20.1, RPL12P36, NTF6G, RP11-213G2.5, MGAT2P1, CDY18P, CTD-2183H9.7, AC127383.1, RP11-54J7.2, ADAM24P, RP11-366M4.6, RP11-20D14.4, CDX4, CDY22P, HSFY3P, AC002523.1, RP11-404G16.2, MSRB1P1, MAGEB4, RP11-216P16.7, KRTAP1-4, ZNF886P,
RARRES2P5, IGLVIV-59, OSBPL9P4, RP11-206P5.2, HNRNPA1P63, RP11-348A7.1, PRNT, RP11-790J24.2, KCNC1, MTND2P19, MTCO2P4, SFTA3, RP11-513D4.1, MOGAT1, GHRHR, OR5W2, AC009518.3, RP11-666A1.7, RP11-775E10.1, CDC27P1, ADIG, XXBAC-B33L19.15, RP11-499P1.1, DUX4L46, RP11-504E21.1,
LRRC37A12P, RP11-58H15.3, OR3A3, CTXN3, FOXN4, TEX13A, OR8G7P, CDY7P, RP11-448N11.1, RP11-640I15.2, KRTAP3-4P, RP11-266L9.3, SNX33P1, RP11-211A18.2, KRTAP16-1, SMARCE1P7, PGAM1P9, RP11-746P2.6, SYF2P1, HTR3D, MTCYBP27, KRTAP4-8, OR13C3, OR1E1, AC092570.4,
RP11-715F10.6, OR5W1P, OR6U2P, RP11-345K9.3, OR52N5, OR1F12P, CDY1B, UBTFL2, RP11-751L19.1, TBL1YP1, OR9A2, DEFB112, AF238380.8, OR6C6, OR11H12, RP11-244B22.7, KRTAP3-3, PSMC1P13, GOLGA8Q, RFPL3, OR10J4, MTND4P1, CTC-479C5.6, OR10J5, TTC39DP,
WBP2P1, RP13-395E19.4, RP11-498E11.2, OR2V1, CDRT15P5, OFD1P18Y, MTND5P22, RP11-220H4.2, XXBAC-BPG111L9.8, IFNWP9, MUC22, ODF4, NPM1P28, OR4D5, FABP5P13, OR8J3, ZSWIM5P2, USP24P1, CTD-2144E22.11, RP1-290I10.2, AC006366.3, GOLGA8T, MRM3P2, ARL5AP1, GNAI2P2,
FAM149B1P1, CUBNP2, RP11-552E4.2, GM2AP1, OR2W1, C1GALT1P3, RP11-81A1.3, OR2M7, RP11-1109M24.15, MTCO1P52, CENPUP1, PGLYRP4, MTND5P17, CTB-14A14.1, ZPBP, OR2B2, OFD1P10Y, RP11-358N4.6, OR4F4, VN1R31P, ACTR3BP1, HMGB3P12, RP11-332P22.2, OR4G11P, OR7H2P,
CTB-23I7.2, RP11-551G24.3, RP11-1148O4.1, SEPTIN14P1, CTD-2126E3.5, RP11-703P11.1, RPSAP71, SERPINA13P, DUX4L31, XXYAC-YM21GA2.1, DPRXP5, RP11-638L3.4, CTB-25J19.1, OFD1P4Y, DBIL5P2, PIGPP2, OR52S1P, RP11-561N12.8, OR1E3, OR5M2P, RP11-104H15.12, CCDC54, OR5BB1P, OR4C46, RP11-444C12.1,
RP11-453D16.1, OR8S1, RP11-118H4.3, RPL26P34, BTF3L4P3, AC009477.7, RP11-702L6.1, VN2R1P, MTCO3P11, ATP6V1G1P2, SCGB1D4, AC093850.1, CTD-2122P11.1, AP003385.2, ZNF709, TATDN2P1, SLC25A31, APOBEC2, RP11-154P18.2, RP4-743O11.1, FAM197Y8, KASH5, SPAG11A, GTF3AP5, KLK9,
OR10G1P, LL22NC03-123E1.5, RP11-614F17.1, FAM110D, XRCC6P4, RP11-111G20.3, RP11-526I8.2, RP11-963H1.1, NTMT2, C11orf98P1, AC074117.13, ERBB4, RP11-296L22.7, RP11-561N12.6, OR4F17, AC006539.3, CTD-2343P13.1, RP11-167N4.5, GSTA9P, RP5-1012F16.2, KYNUP1, CTD-2312P21.1, TRMT112P7, OR4D11, UBTFL1

Transcription factor: DMRT3 (doublesex and mab-3 related transcription factor 3)
